WAY-338034
Homo sapiens, Probes & Drugs

Targets (7):
- CYP3A4 (cytochrome P450 family 3 subfamily A member 4): biochemical pActivity 4.85
- HSD17B10 (hydroxysteroid 17-beta dehydrogenase 10): biochemical pActivity 4.5
- HPGD (15-hydroxyprostaglandin dehydrogenase): biochemical pActivity 4.85
- CYP2C19 (cytochrome P450 family 2 subfamily C member 19): biochemical pActivity 4.7
- CYP2C9 (cytochrome P450 family 2 subfamily C member 9): biochemical pActivity 5.35
- ALDH1A1 (aldehyde dehydrogenase 1 family member A1): biochemical pActivity 4.55
- EIS: biochemical pActivity 6.43
